Therapeutic Target Database, successful target

Drugs by highest clinical status
Approved: L-Glutamic Acid (antagonist); Memantine (modulator); Magnesium Sulfate (antagonist); Felbamate (antagonist); Magnesium (antagonist); Orphenadrine (antagonist); Nitrous oxide (antagonist); Benzphetamine (antagonist); Ketamine (antagonist); Huperzine A (antagonist); Levorphanol (antagonist); Cycloserine (agonist)
Phase 3: GLYX-13 (agonist); Remacemide (agonist); Amitriptyline+ketamine (antagonist); REL-1017; Esketamine (antagonist); Dexanabinol (antagonist); AXS-05
Phase 2/3: NBTX-001 (antagonist)
Phase 2: TRAXOPRODIL MESYLATE (modulator); Neramexane (antagonist); MDL-27192 (modulator); Apimostinel (partial agonist); CNS-5161 (antagonist); Dimiracetam (antagonist); AV-101 (antagonist); NYX-2925 (modulator); AGN-241751; NYX-783; SAGE-718; NYX-458; SAGE‐718; NYX-2925; CP101; Dextromethorphan+quinidine (antagonist); CHF-3381 (antagonist)
Phase 1: AZD6423 (antagonist); NBXT-001+Nobilis inhalation device (antagonist); BHV-5000 (antagonist); ASP-0777 (modulator); ADCI (modulator)
Discontinued in Phase 3: Selfotel (antagonist); Midafotel (modulator)
Discontinued in Phase 2: SGS-111 (modulator); EAA-090 (antagonist); AZD6765 (antagonist)
Discontinued in Phase 1: CGP-37849 (modulator); Delucemine (modulator); S-1746 (antagonist)
Preclinical: ED-1812 (antagonist); ADX-2 series (antagonist); AD-529 (antagonist)
Terminated: GPI-3000 (modulator); FR-115427 (modulator); ACEA-1416 (modulator); CNS-5788 (antagonist); PD-159913 (modulator); CNS-1531 (modulator); ACEA-1031 (modulator); ACEA-1011 (modulator); PD-158473 (modulator); ACEA-1328 (antagonist); NPS-1392 (antagonist); LY-274614 (modulator); M-241247 (antagonist); IDRA-21 (modulator); L-698544 (modulator); L-689560 (modulator)
Investigative: Aptiganel HCl (antagonist); ACPC (modulator)

Synonyms: NMDA-R
Target: N-methyl-D-aspartate receptor (NMDAR)
